Curated Gene Ontology annotations of one organism
Evidence codes: EXP inferred from experiment; IDA direct assay

toxin activity (molecular function, GO:0090729)
- P81761 (Lepidopteran-selective toxin): enables, IDA PMID:11782289

extracellular region (cellular component, GO:0005576)
- P59866 (Non-cysteinic peptide Bs 10): located in, EXP PMID:10048185
- P15229 (Chlorotoxin-like peptide Bs 8): located in, EXP PMID:2583272; located in, EXP PMID:10048185
- Q9BN12 (Tamulustoxin): located in, EXP PMID:11361010
- P59886 (Potassium channel toxin alpha-KTx 3.8): located in, EXP PMID:10048185
- P59887 (Chlorotoxin-like peptide Bs 14): located in, EXP PMID:10048185
- P83400 (Neurotoxin BtITx3): located in, EXP PMID:12297317
- P15230 (Peptide 2): located in, EXP PMID:2583272
- P60209 (Potassium channel toxin alpha-KTx 9.4): located in, EXP PMID:12650917
- P59869 (Potassium channel toxin alpha-KTx 5.4): located in, EXP PMID:12239213
- P81761: located in, IDA PMID:11782289
- P84614 (Alpha-toxin Bs-Tx28): located in, EXP PMID:16309623

venom-mediated perturbation of biological process (biological process, GO:0035738)
- P81761: involved in, IDA PMID:11782289

Organism: Hottentotta tamulus
